cerebrocostomandibular syndrome
Homo sapiens, Alliance of Genome Resources disease annotations

A syndrome characterized by severe micrognathia, posterior rib and palate defects, and often intellectual disability that has material basis in heterozygous mutation in SNRPB on 20p13.

Identifier: DOID:0111248
Synonyms: CCMS; CCM syndrome; cerebrocostomandibular-like syndrome; cerebro-costo-mandibular syndrome; rib gap defects with micrognathia; SNRPB-RELATED CONDITION
Parent terms: is a autosomal dominant disease; is a intellectual disability; is a syndrome; is a Micrognathism
Evidence codes: IAGP association of genotype and phenotype; IEA electronic annotation

Associated genes (1):
- SNRPB (small nuclear ribonucleoprotein polypeptides B and B1): implicated via orthology, IEA based on Snrpb (Mmu) | implicated, IAGP; IAGP PMID:26971886
